Organism: Homo sapiens
Source: Enrichr library DisGeNET
Set type: genes associated with a disease
Resource: https://www.disgenet.org

Genes (15):
CD40, CD40LG, CLEC7A, FOLR2, HSP90B1, LAMB4, LCN2, LEP, MMP1, MMP13, MMP2, SLC6A4, TNFSF15, TRBV20OR9-2, VEGFA

Set: Diverticulitis
